Organism: Homo sapiens
Source: DisGeNET, all sources
Class: Disease or Syndrome

Score 0.3 or more (3):
ABCA3, SFTPB, SFTPC

Score below 0.1, mostly text-mined (55):
SFTPA1, SFTPA2, ACE, SFTPD, IL10, ABCA4, MIR34A, ADCY9, ARSD, CRK, MAPK14, CST3, CCN2, CYP3A7, CYP3A5, EDN1, F3, FN1, FUSE, NR3C1, HMGB1, HMOX1, FOXA2, TNC, IL4,
IL6, IL18, MBL2, NOS3, MAPK1, PROS2P, RAB27A, PRPH2, SLC22A4, TAPBP, TNF, TST, AIMP2, GRAP2, ITM2B, PCYT1B, AHSA1, CNMD, RNF19A, POLDIP2, HPGDS, TREM1, CPAP, CHPT1, LPCAT1,
RAMAC, CCDC26, HCA1, NPSR1, LINC01672

Disease: Respiratory Distress Syndrome
UMLS: C0852283
